Transcription factor: ZNF24 (zinc finger protein 24)
Species: Homo sapiens
Database: ChEA3 tissue library, pancreas
Content: genes co-expressed with the factor in samples of this tissue

Co-expressed genes (300):
RANBP6, DNAJB14, SLC71A1, MSANTD4, SLC25A46, ARPP19, SMAD4, PRKAR1A, SERINC1, PJA2, USP38, PAM, FEM1B, GPRASP2, CAPN7, ZBTB6, RAB3GAP1, SLC30A9, ZRANB1, ENPP4, CDS2, FBXL5, SCAMP1, PPP4R2, CPE,
SUCO, PPP1CB, CSDE1, TMED7, AFTPH, NECAP1, SYT4, FAM169A, EIF4B, EXOC8, HCFC2, EAF1, RAB39B, RCAN3, TRIM23, DNAJC3, GOLM2, IFT70A, KIAA0232, CLGN, POLR2B, GPRASP1, KLHDC10, CASD1, STXBP5L,
NAP1L2, TMX4, TMED2, CNOT7, RPRD1A, PAFAH1B1, ECPAS, RRAGD, BTBD3, PNMA8A, ZZZ3, COPB1, MTMR6, TMEM167B, UBR3, SMAD5, MATR3, EPM2AIP1, TMEM263, RNF180, GDAP1, ZNF510, RGS22, UFM1, FBXO21,
ATP6V1A, RANBP2, RNF6, BAG5, FNDC3A, UBL3, HSPA13, RAB33B, C9orf72, ZNF658B, ZFYVE9, SARAF, SNX13, NAP1L3, UFL1, HMGCLL1, LIG4, ZBTB41, CLCN3, ZNF197, DMXL1, TBC1D9, GFPT1, NUDT12, RFK,
LIN7C, ZNF25, SPOPL, METTL14, SCARB2, DHX40, SCG5, HIPK3, PLEKHF2, TAPT1, TMEM170B, ATP6V1B2, G3BP2, TUSC3, SELENOI, ANXA7, PNMA2, EPB41L5, ZDHHC2, ERLEC1, ZNF304, MARCHF7, MOAP1, HNRNPH2, CNTN1,
LMAN1, FBXO33, ANKRD13C, SEC22B, TRAPPC8, WDR47, TVP23B, CPEB4, IBTK, DNAJB9, LMBRD2, SEC22C, HOOK1, APPL1, DYNC1I1, UBE2W, ASNSD1, ZHX1, SSR1, SOCS4, FAM171B, CEBPG, CYLD, SLC9D1, SLC7A2,
COG3, PRMT9, ARL1, VPS54, DDX24, TNKS2, LHFPL4, HAPSTR1, CAND1, RAB2A, SARS1, GPRASP3, TMEM167A, NBEA, ZDHHC21, TSPYL5, SECISBP2L, THUMPD3, NAA30, LEMD3, DYNLT3, TMEM200A, SLC2A13, PCDHAC1, PALS2,
RRM2B, CTNNA2, ZDHHC17, SYT11, ATMIN, ASAH1, NR1D2, SCOC, RAB18, RLIM, ZIK1, RCBTB1, GRSF1, NOL4, PEG3, TAF7, TMEM132D, BBS12, MGAT4A, SEC24D, MIB1, ABHD13, SPART, DOP1A, SLC39A9,
UBE3A, DCTN4, APPBP2, SAMD8, PPM1L, SLC4A10, EPC2, KIDINS220, ATF6, TUNAR, SKIC3, MEI4, ZFP28, EML5, TMED10, FBXO3, SOCS6, TMEM38B, VWC2L, GZF1, TTBK2, RAD23B, ACBD3, SCG2, WDR7,
FAN1, DYRK1A, ZBTB10, GCC1, BLTP3B, ENSA, TMED8, ZDBF2, ZMYND11, RP11-407N17.3, NR3C2, DDHD2, GNPDA2, ATF2, MAP3K2, USP47, STX12, GABRB3, CDC42, ATAD1, ARL8B, DNAJC6, CIPC, RETREG1, THAP5,
NEBL, CLTC, SH3GL2, CYP51A1, SMU1, ENPP2, TSNAX, SOCS5, RUFY3, STXBP5, LZTFL1, UBQLN1, CPNE3, PRRC1, PLCL2, CLDN12, MID2, SAMTOR, CHUK, GPR158, ZNF148, ZNF627, MTMR3, ETNK1, CMTR2,
ARFGAP3, FHIP2A, LNPK, DNAJC27, PNPLA8, TNKS, CREBL2, PPM1A, PRDM4, MIGA1, TM9SF2, WI2-1896O14.1, RDH11, LYSMD3, SRP54, FYTTD1, MIER3, PPP2CB, UBE2D3, UNC119B, ELMOD2, FAM135A, CCNT1, ARMCX5, FBXO30
